glycolipid metabolic process (GO:0006664)
Drosophila melanogaster, FlyEnrichr library GO Biological Process 2018

Set type: genes annotated to a Gene Ontology biological process

Genes (10):
PGAP1, rumi, C1GalTA, CG5167, beta4GalNAcTB, CG31139, PGAP3, alpha4GT1, beta4GalNAcTA, CG2604
